Organism: Mus musculus
Source: Gene Ontology annotations
Aspect: biological process
Evidence codes: IEA electronic annotation

Genes annotated directly (1):
- Slc15a1 (solute carrier family 15 (oligopeptide transporter), member 1): involved in, IEA

Further genes annotated to more specific terms (15):
Abcc1, Abcc2, Abcc4, Abcc5, Abcg2, Afg3l2, Gja1, Mgst1, Nherf1, Slc13a3, Slc15a2, Slc22a8, Slc25a39, Slc25a40, Slc7a11

GO term: tripeptide transport
The directed movement of a tripeptide, a compound containing three amino acids linked together by peptide bonds, into, out of or within a cell, or between cells, by means of some agent such as a transporter or pore.
Identifier: GO:0042939
Parent terms: is a oligopeptide transport
Child terms with annotated genes: glutathione transport (14); tripeptide transmembrane transport (10)
